PMC9314400-41467 2022 31950 MOESM7 ESM.xlsx-T non-DM DEGs-Unnamed 0 DMPK
Homo sapiens, Enrichr library Rummagene kinases

Study: PMC9314400
Set type: gene sets mined from supplementary tables of open-access papers
Resource: https://rummagene.com/

Genes (568):
AAK1, ABT1, ACAP1, ACTA2, ACTG2, ADAM10, ADGRE2, ADGRE5, ADNP, ADRB2, AKAP13, AKIRIN2, ALOX5AP, ANKRD11, ANKRD12, ANKRD28, ANKRD49, ANXA1, ANXA5, APOBEC3B, APOBEC3D, APOBEC3F, APOBEC3G, APOBEC3H, APOD,
APOL6, ARAP2, AREG, ARHGAP10, ARHGAP9, ARID4B, ARID5B, ARL14EP, ARL4C, ARL6IP5, ARPC3, ARPC4, ASH1L, ASXL2, ATF4, ATP2B1, ATP5F1E, ATP5F1EP2, ATP5MK, ATP6V0E1, ATRX, BAX, BBLN, BCL2, BCL2L11,
BCLAF1, BDP1, BORCS5, BPTF, BRD1, BRD10, BRD2, BRD7, BRD9, BRK1, BST2, BTG2, CA5B, CALD1, CANX, CAPG, CAPZA1, CARD19, CASP8, CAST, CBLB, CBX4, CCDC107, CCDC85B, CCDC88C,
CCL18, CCL3, CCL3L1, CCL3L3, CCL4, CCL4L1, CCL4L2, CCN1, CCSER2, CD151, CD2, CD46, CD52, CD63, CD84, CD8A, CD8B, CD8B2, CD96, CDK2AP2, CDKN1C, CDKN2D, CEBPD, CEBPZ, CELF2,
CENPC, CFAP20, CFD, CFH, CFLAR, CHD6, CHURC1, CIAO2B, CLIC1, CNN1, CNOT6L, COL1A2, COPS6, COQ7, CORO1B, COX5A, COX7B, COX8A, COXFA4, CREBRF, CRIP2, CRTAM, CRYAB, CSNK1G3, CSRP1,
CST3, CWF19L2, CXCR3, CXCR4, CXCR6, CYTIP, DAD1, DBI, DCN, DCTN3, DDB1, DDIT4, DDX17, DDX21, DDX3X, DDX5, DDX6, DNAJA1, DNAJB1, DNAJC1, DOK2, DPT, DSTN, DTHD1, DUSP1,
DUSP4, DUSP6, DYNLL1, DYNLT1, EIF2AK2, EIF4A1, EIF5B, ELF1, EML4, EMP3, ENY2, EPC1, ERC1, ERICH1, ESCO1, ETS1, EXOC7, EZR, FAM111A, FAM162A, FBLN1, FCGRT, FHL1, FIS1, FOS,
FOSB, FOXN2, FOXN3, FOXP1, FRG1, FRZB, FTH1, FTL, FUS, FYB1, GADD45B, GADD45G, GAPDH, GATA3, GBP1, GBP2, GBP3, GBP5, GCC2, GFI1, GIMAP1, GIMAP4, GIMAP7, GLCCI1, GLIPR1,
GNB5, GNPTAB, GOLGA4, GOLGB1, GPATCH2L, GPR171, GPR183, GPRIN3, GSN, GTF2B, GTF2I, GTPBP1, GZMB, GZMH, GZMK, H1-10, H1-2, H1-3, H1-4, H2AX, H2AZ1, H2BC5, HBA1, HBA2, HBB,
HBD, HCST, HERC2, HEXIM1, HIPK1, HLA-DQA1, HLA-DQA2, HLA-DRB1, HLA-DRB3, HLA-DRB4, HLA-DRB5, HMGB1, HNRNPDL, HOPX, HSPA2, ID2, IER2, IER3, IER5, IER5L, IFI27, IFI27L1, IFI27L2, IFI44L, IFITM1,
IFITM3, IFNG, IFNGR1, IFRD1, IGFBP4, IGFBP6, IGFBP7, IK, IKZF1, IKZF3, IL10RA, IL18R1, IL7R, ILF3, INPP4B, INTS6, IPCEF1, IQGAP1, IRF2, ISG15, ISG20L2, ITGA4, ITK, ITM2A, ITM2C,
ITSN2, JAML, JMJD1C, JMJD6, JOSD1, JPT1, JUN, JUNB, KDM6B, KIF5B, KLF6, KLF9, KLRB1, KLRG1, KMT2E, KTN1, LBR, LDHA, LGALS1, LGALS3, LMNA, LPIN2, LSM3, LTB, LTBP4,
LY9, LYAR, MAF, MAN1A2, MAP4, MAP4K4, MARCKSL1, MBNL1, MCL1, MDFIC, MDM4, MED29, MFAP4, MGP, MIDN, MKNK2, MNDA, MPDU1, MPHOSPH8, MRPL41, MRPL51, MRPS18B, MS4A1, MT-ATP6, MT-CO2,
MT-CO3, MT-CYB, MT-ND1, MT-ND2, MT-ND3, MT-ND4, MT-ND4L, MT-ND5, MT1X, MT2A, MVP, MX1, MX2, MYADM, MYCBP2, MYH11, MYL12A, MYL12B, MYL9, MYLK, MYO1G, MZT2A, MZT2B, N4BP2, N4BP2L2,
NAA38, NABP1, NAP1L4, NCOR1, NDUFA12, NEDD8, NEU1, NIN, NKTR, NR4A1, NR4A2, NSRP1, NUBP2, NUCLEOLIN, NXF1, OCIAD2, ODC1, ODF2L, OFD1, OGT, OTUB1, OXNAD1, PARP14, PARVG, PCM1,
PDLIM2, PHIP, PHPT1, PIK3IP1, PIK3R1, PIM3, PLN, PLP2, POLR2A, POLR2J, POLR2J2, POLR2J3, PPDPF, PPP1R10, PPP1R2, PPP1R2B, PPP1R2P1, PPP1R35, PPP2R5C, PRDM1, PRF1, PRKAG2, PRMT2, PRMT9, PRP4K,
PRPF38B, PRRC2C, PSMA7, PSMB3, PTGDS, PTGER4, PTPRC, PYCARD, PYHIN1, R3HDM2, RAB11FIP1, RALBP1, RASD1, RBIS, RBL2, RBM38, RBM39, RCSD1, REL, RERGL, RESF1, RFC1, RGCC, RGS1, RGS10,
RGS5, RHOF, RILPL2, RNASEH2A, RNF19A, RNF213, RNMT, RO60, ROCK1, RPAP2, RPL13A, RPL14, RPS19, RPS20, RPS26, RPS26P11, RPS27L, RSBN1, RSRC2, RSRP1, RTN3, RUNX3, S100A10, S100A13, S100A4,
S100A6, SAMD9L, SAMHD1, SAP18, SAR1A, SARAF, SAT1, SBDS, SCML4, SELENOW, SERTAD1, SESN1, SET, SETSIP, SH3BGRL3, SIRAL2, SLA, SLAMF6, SLC20A1, SLC25A3, SLC2A14, SLC2A3, SLC38A1, SLC38A2, SLC39A10,
SLFN12, SLFN12L, SLFN5, SLK, SMCHD1, SMDT1, SMG6, SP100, SPARCL1, SPTY2D1, SRGN, SRRM1, SRSF2, SRSF3, SRSF7, STAG2, STAT1, STK4, STMN1, STRAP, SYF2, SYNE2, SYTL3, TAGAP, TAGLN,
TAOK3, TARS3, TBC1D10C, TBC1D4, TERF2IP, TGFBR2, TGOLN2, THEMIS, TIMP1, TIMP2, TIPARP, TM9SF2, TMBIM6, TMED4, TMEM123, TMEM14B, TMEM14C, TMEM14DP, TMEM14EP, TMSB10, TMSB4X, TNF, TNFAIP3, TNFSF10, TOB1,
TOX4, TPM1, TPM2, TRAF3IP3, TRAT1, TRIM56, TRIM69, TRMT10C, TSC22D1, TSC22D3, TSPYL1, TSPYL6, TUBA1B, TUBA1C, TUBA4A, TUBB, TUBB2A, TUBB4B, TUT7, TXNIP, UBALD2, UBE2S, UBL5, UBQLN2, UCP2,
UTP3, UTRN, VSIR, WDR74, WHR1, XAF1, YME1L1, YTHDC1, ZBTB20, ZBTB38, ZC3H13, ZEB2, ZFC3H1, ZFP36, ZFP36L1, ZMAT2, ZNF644, ZRANB2
